# NONHSAG026851

Organism: Homo sapiens
Source: miEAA, NPInter mature

microRNAs (2):
- hsa-miR-296-3p
- hsa-miR-494-3p
